# Malignant Glioma

Organism: Homo sapiens
Source: DisGeNET, all sources
Class: Neoplastic Process

Score 0.3 or more (70):
- TP53 (tumor protein p53)
- SPP1 (secreted phosphoprotein 1)
- HRAS (HRas proto-oncogene, GTPase)
- CDKN2A (cyclin dependent kinase inhibitor 2A)
- IDH1 (isocitrate dehydrogenase (NADP(+)) 1)
- MGMT (O-6-methylguanine-DNA methyltransferase)
- PTEN (phosphatase and tensin homolog)
- TNFSF10 (TNF superfamily member 10)
- TERT (telomerase reverse transcriptase)
- TNF (tumor necrosis factor)
- BRAF (B-Raf proto-oncogene, serine/threonine kinase)
- CDKN2B (cyclin dependent kinase inhibitor 2B)
- FGF2 (fibroblast growth factor 2)
- PTGS2 (prostaglandin-endoperoxide synthase 2)
- ERBB2 (erb-b2 receptor tyrosine kinase 2)
- GDNF (glial cell derived neurotrophic factor)
- RAF1 (Raf-1 proto-oncogene, serine/threonine kinase)
- ATRX (ATRX chromatin remodeler)
- CHI3L1 (chitinase 3 like 1)
- NTRK1 (neurotrophic receptor tyrosine kinase 1)
- ROS1 (ROS proto-oncogene 1, receptor tyrosine kinase)
- SLC5A5 (solute carrier family 5 member 5)
- PPM1D (protein phosphatase, Mg2+/Mn2+ dependent 1D)
- ACVR1 (activin A receptor type 1)
- ATP1B2 (ATPase Na+/K+ transporting subunit beta 2)
- CAT (catalase)
- FGFR1 (fibroblast growth factor receptor 1)
- H3-3A (H3.3 histone A)
- HLA-A (major histocompatibility complex, class I, A)
- STMN1 (stathmin 1)
- MDK (midkine)
- NTRK3 (neurotrophic receptor tyrosine kinase 3)
- PLK1 (polo like kinase 1)
- SOD1 (superoxide dismutase 1)
- RTEL1 (regulator of telomere elongation helicase 1)
- APOD (apolipoprotein D)
- BMI1 (BMI1 proto-oncogene, polycomb ring finger)
- BRCA2 (BRCA2 DNA repair associated)
- CLCN2 (chloride voltage-gated channel 2)
- CLCN3 (Cl-/H+ antiporter 3)
- CLCN5 (Cl-/H+ antiporter 5)
- CCR4 (C-C motif chemokine receptor 4)
- DMXL1 (Dmx like 1)
- FTH1 (ferritin heavy chain 1)
- GSTP1 (glutathione S-transferase pi 1)
- HLA-B (major histocompatibility complex, class I, B)
- HLA-C (major histocompatibility complex, class I, C)
- IL12A (interleukin 12A)
- IL12B (interleukin 12B)
- MYB (MYB proto-oncogene, transcription factor)
- MYBL1 (MYB proto-oncogene like 1)
- MYLK (myosin light chain kinase)
- NF1 (neurofibromin 1)
- NTRK2 (neurotrophic receptor tyrosine kinase 2)
- TFRC (transferrin receptor)
- TOP2A (DNA topoisomerase II alpha)
- XBP1 (X-box binding protein 1)
- XRCC1 (X-ray repair cross complementing 1)
- H3C2 (H3 clustered histone 2)
- QKI (QKI, KH domain containing RNA binding)
- FAM107A (family with sequence similarity 107 member A)
- PHLDB1 (pleckstrin homology like domain family B member 1)
- PSD3 (pleckstrin and Sec7 domain containing 3)
- SUZ12 (SUZ12 polycomb repressive complex 2 subunit)
- TRIM29 (tripartite motif containing 29)
- POT1 (protection of telomeres 1)
- XAF1 (XIAP associated factor 1)
- FBXW7 (F-box and WD repeat domain containing 7)
- HMGN5 (high mobility group nucleosome binding domain 5)
- CCDC26 (CCDC26 long non-coding RNA)

Score 0.1 to 0.3 (41):
- AKT2 (AKT serine/threonine kinase 2)
- GJA1 (gap junction protein alpha 1)
- MMP2 (matrix metallopeptidase 2)
- TNC (tenascin C)
- MET (MET proto-oncogene, receptor tyrosine kinase)
- ANGPT2 (angiopoietin 2)
- CXCR3 (C-X-C motif chemokine receptor 3)
- IFNG (interferon gamma)
- ST6GAL1 (ST6 beta-galactoside alpha-2,6-sialyltransferase 1)
- BCAN (brevican)
- BIRC5 (baculoviral IAP repeat containing 5)
- AREG (amphiregulin)
- BAD (BCL2 associated agonist of cell death)
- BDKRB2 (bradykinin receptor B2)
- CAV1 (caveolin 1)
- CAV2 (caveolin 2)
- CD80 (CD80 molecule)
- CSF1 (colony stimulating factor 1)
- CTSB (cathepsin B)
- EPOR (erythropoietin receptor)
- F2 (coagulation factor II, thrombin)
- HMGB1 (high mobility group box 1)
- IL7 (interleukin 7)
- LGALS3 (galectin 3)
- MKI67 (marker of proliferation Ki-67)
- PCMT1 (protein-L-isoaspartate (D-aspartate) O-methyltransferase)
- SH3GL1 (SH3 domain containing GRB2 like 1, endophilin A2)
- SLC6A3 (solute carrier family 6 member 3)
- YEATS4 (YEATS domain containing 4)
- SPHK1 (sphingosine kinase 1)
- ATG7 (autophagy related 7)
- SIRT2 (sirtuin 2)
- ATM (ATM serine/threonine kinase)
- BCL2 (BCL2 apoptosis regulator)
- EGF (epidermal growth factor)
- EGFR (epidermal growth factor receptor)
- GFAP (glial fibrillary acidic protein)
- IDH2 (isocitrate dehydrogenase (NADP(+)) 2)
- IFNB1 (interferon beta 1)
- VEGFA (vascular endothelial growth factor A)
- C11orf65 (chromosome 11 open reading frame 65)

Score below 0.1, mostly text-mined (613):
HIF1A, H3P10, AKT1, STAT3, PROM1, FAS, FABP7, MDM2, PIK3CA, PIK3CB, PIK3CD, PIK3CG, FASLG, CTNNB1, IL13, PDGFRA, SOX2, TGFB1, OLIG2, NES, MIR221, LOC110806263, CD44, CDK2, EGR1,
FOXM1, IL4R, MAPK1, TERC, TGFB2, ATF5, SND1, MIR21, CCND1, BDNF, CASP8, CDK4, MAPK14, CYP2B6, DCN, DSC3, EPHB2, EFEMP1, IFNA1, IFNA13, IL1B, KDR, MBP, MDM4, MMP9,
MMP14, ABCB1, CCL2, TGFA, THBS1, TIMP2, WT1, ZFP36, ZHX2, WWTR1, LRIG1, EGFL7, MIR146B, ALDH1A3, ANXA2, XIAP, AQP4, CA9, CALCR, CASP6, CD2, CREB1, CSF2, CXADR, CYP27B1,
GADD45A, DMBT1, E2F1, EPAS1, EZH2, GAST, GOT2, GSTT1, MSH6, HGF, ICAM1, IFI27, IGFBP2, IL4, IL6, LGALS1, LIG4, MCL1, MMP1, MSH2, MSI1, MYC, NFE2L2, PCNA, PDCD1,
SERPINF1, PLG, PSMD9, PVR, ROCK1, SATB1, SOX11, TEK, THY1, TSPAN8, TPO, CXCR4, TFPI2, FADD, CFLAR, LGI1, AURKB, KIF23, AKT3, CCNO, ZNRD2, DCTN6, LILRB1, SLC38A3, IL24,
DKK1, PLCB1, LAT, HPGDS, CD274, TAX1BP3, TMED7, ADA2, TRPM7, AJAP1, GOLPH3, TRIM11, HAVCR2, MTDH, AZIN2, GADL1, TICAM2, MIR126, MIR145, MIR148A, MIR182, MIR200B, MIR215, MIR29A, XRCC6P5,
MIR584, TMED7-TICAM2, H3P23, ACTB, APLNR, ALB, ANGPT1, ANXA1, AR, ARAF, RND3, ARR3, STS, ATP1A1, BAG1, ADGRB1, ADGRB3, BAX, BCL6, BIK, BMP4, BNIP3, BSG, TSPO, VPS51,
CALCA, CALR, CAST, CASP1, CASR, CCND2, CCND3, CD27, CD34, CD63, CD70, ADGRE5, CDK1, CDC42, CDH11, CDK6, CDK7, CDKN1A, CDKN1B, CDKN1C, COX8A, CP, CPOX, CRH, CRK,
VCAN, CTSK, CTSZ, CUX1, CX3CR1, CYP4B1, ADAM3A, DAXX, DCC, DCTD, DCT, DES, DOCK1, HBEGF, DUSP5, ECT2, EEF1B2P2, EIF4A2, EIF4E, EIF4EBP2, EIF4G1, EMP1, EMP3, EPHB1, EPHB4,
EPO, EPS8, ERCC1, EREG, ESR2, F2RL1, F3, FABP3, PTK2B, FAT1, FGFR4, FOXO3, FLT1, FN1, FOLH1, FOS, MTOR, FUT4, ACKR1, GABPA, GALNT2, GLB1, GLS, GNAS, GPR26,
GRIA2, GRM1, GRM3, GRM4, GRM5, GSTM1, H2AX, H3-3B, HCLS1, HK1, HK2, HMGA1, NR4A1, HOXA9, HOXA10, HOXA13, HRG, HSPA4, HSPA5, HSP90AA1, HTC2, IGF1, RBPJ, IL1A, IL2RB,
CXCL8, IL10, IL13RA2, ING1, ITGA6, ITGA3, ITGA7, ITGB3, KCNJ3, KHK, KIT, L1CAM, LAMP1, LASP1, LDHA, LGALS9, LLGL1, LPL, LTBP1, TACSTD2, SMAD3, MCM2, CD46, MEF2D, MMP3,
MMP11, MMP19, CD200, MPI, MRC1, ABCC1, MSH3, MT-CO2, MTCP1, MTHFR, MVD, MXI1, MYCN, NEK2, NF2, NFATC2, NFKBIA, NGFR, NOTCH2, NOTCH3, NPTX2, NTS, NTSR1, OAP, SLC67A1,
P4HB, PEBP1, PCSK6, PAEP, PRKN, PAX6, PCBP2, PCDH9, PDE4C, PDGFB, PDGFRB, PECAM1, PHEX, SERPINA1, PIK3R1, PIK3R2, PLAU, PLTP, POLD1, PPIB, PPP1R1A, PRKAR1A, MAPK3, MAPK8, KLK6,
PTN, PTPN11, PXN, RAB27B, RAC1, RANBP2, RAP1A, RB1, ROBO1, CCL5, SDC1, SH3GL3, SIAH1, SIX1, SLC1A5, SLC34A1, SNAI2, SNAI1, SOAT1, SOX9, SP1, SPARC, SPG7, SST, STC1,
STK11, ADAM17, CNTN2, TAFAZZIN, TCF4, TCF3, TCF7L2, TRA, TFF3, TGFBI, TIMP1, TK1, TMSB4X, TNFRSF1B, TPM3, TRAF6, TRP-AGG2-6, TSC1, TTR, TYR, UBE2N, UCHL1, UCN, VIM, VTN,
WEE1, XPO1, ZFX, AIMP2, FOSL1, HMGA2, SLC7A5, USP9X, FZD7, TAGLN2, RECK, TEAD2, LGR5, KHSRP, RDH16, NUMB, BECN1, PEA15, ABCC3, TNFRSF6B, TNFRSF10B, TNFRSF10A, TRIM24, APLN, ARHGEF7,
MCM3AP, NOL3, ANGPTL1, AIFM1, CBFA2T2, PDCD5, MSC, SLIT2, PPIG, NHERF1, COX5A, GRAP2, ATG5, GDF15, CXCL14, WTAP, TRAF4, IKBKE, KDM4A, SLK, KEAP1, MELK, FIG4, MRC2, NR1I3,
BCL2L11, TRAP1, TRIM28, TRIM13, MSLN, EFS, TFG, NDRG1, YAP1, LRRN2, GPNMB, RABAC1, AHSA1, TXNIP, PDPN, RASL10A, GIPC1, GJB6, C1QL1, SLC27A3, NUDT21, HHLA2, PSIP1, PRAF2, TREX1,
KLF8, KLRK1, CD93, PEG10, KDM6B, PPP1R13B, SIRT1, QPRT, CBX7, ATP6V0A2, SMUG1, IL17RA, PART1, RNF19A, POLDIP2, GNL3, LATS2, SIGLEC7, BBC3, DKK3, GLS2, BHLHE22, UBE2S, RABGEF1, NOB1,
SETD2, PYCARD, EEF2K, ADGRE2, ANGPTL4, TNFRSF12A, ZMYND10, PPME1, WWOX, MBD3, TLR9, TERF2IP, NLGN3, PPP1R12C, ANKRD49, CMTM6, PID1, DEPDC1, BEX1, METTL3, DIABLO, LHX9, SLC12A9, GOPC, SEMA6A,
ENOPH1, GAS5, NPAS3, SAMSN1, MLST8, SOX17, CPEB1, SMYD3, CREB3L2, CASD1, MUL1, MCPH1, LIN28A, CPEB4, CD276, COL18A1, SLC38A1, KAZALD1, SOX7, BRMS1L, ECRG4, BEX2, PCGF1, RHPN2, CREB3L1,
DNER, SLC38A5, CYTOR, FBXO17, UHRF2, SLCO6A1, CD109, LAYN, GSC, PDIK1L, CBLL2, TET3, HOXA11-AS, PCSK9, ASPM, NEAT1, TSEN54, EMC10, HOXA-AS2, MACC1, GSTK1, LINC00320, TRABD2B, LINC01194, MIR106A,
MIR107, MIR10B, MIR17, MIR181A2, MIR183, MIR184, MIR203A, MIR205, MIR206, MIR222, MIR27A, MIR29C, MIR320A, MIR34A, EIF2AK4, ZFAS1, MIR133B, MIR335, MIR338, MIR346, MIR367, MIR361, MIR429, MIR363, MIR504,
CXADRP1, MIR608, CCR2, KTWS, MIR543, MIR1224, MIR1287, MIR1231, HOTAIRM1, MICA, KLRC4-KLRK1, MTCO2P12, MNS16A

UMLS: C0555198
